Organism: Homo sapiens
Source: Probes & Drugs

Targets (12):
- ALDH1A1 (aldehyde dehydrogenase 1 family member A1): biochemical pActivity 5.45
- AMPC: biochemical pActivity 5.0
- FFP: biochemical pActivity 4.25
- FTL (ferritin light chain): biochemical pActivity 4.4
- HPGD (15-hydroxyprostaglandin dehydrogenase): biochemical pActivity 4.45
- HSD17B10 (hydroxysteroid 17-beta dehydrogenase 10): biochemical pActivity 4.4
- HTT (huntingtin): biochemical pActivity 4.45
- MAPT (microtubule associated protein tau): biochemical pActivity 4.55
- NPSR1 (neuropeptide S receptor 1): biochemical pActivity 4.6
- RORC (RAR related orphan receptor C): biochemical pActivity 5.0
- RTT109: biochemical pActivity 4.84
- TGR: biochemical pActivity 5.4

Compound: PD148186
